Set: Increased Mean Corpuscular Hemoglobin Concentration (MP:0005641)
Species: Mus musculus
Database: Enrichr library KOMP2 Mouse Phenotypes 2022
Set type: genes associated with a phenotype
Resource: https://www.mousephenotype.org/

Genes (104):
Ackr3, Aicda, Antxr2, Apoc4, Aspg, Atp8a1, Bbc3, Bbof1, Bcorl1, Bmp6, Btf3, Cc2d1b, Cdsn, Clcc1, Clptm1, Cops4, Ahrr, Dhx15, Diaph3, Dnaja4, Dnajc10, Dnase1l2, Dnase2b, Duoxa2, Emp3,
Entpd1, Epc2, Ercc5, Esrra, Fam135a, Fbxo36, Fkbp6, Gpc4, Gramd1c, Gsdme, Gtpbp10, Has1, Hs3st3b1, Hsf2bp, Ifitm1, Il6st, Ints8, Itfg2, Itgb3bp, Katnal1, Kctd1, Kif1b, Kmt2e, Limk2, Mapk15,
Mrpl3, Mrps22, Mysm1, Nadk2, Nt5c1b, Nxn, Paip1, Pde1b, Pde6b, Ppat, Prdm2, Prkd1, Prom2, Prpf39, Ptgis, Rbm22, Rec8, Rev3l, Rprd1b, Rusc1, Ruvbl1, Septin14, Sirt6, Skida1, Rfc1,
Slc38a10, Slc6a14, Slc6a5, Slfn14, Sox13, Stk16, Stk38, Svop, Tdp1, Tenm1, Tex2, Tfr2, Thoc7, Tlcd5, Tmem255b, Tmem94, Tnip1, Ttll1, Ttyh3, Txnl1, Tyw1, Ubac1, Usp19, Usp22, Usp24,
Usp31, Usp45, Zc3h12b, Zswim1
